Organism: Homo sapiens
Source: Enrichr library Rummagene kinases
Set type: gene sets mined from supplementary tables of open-access papers
Resource: https://rummagene.com/

Genes (187):
A2M, ABHD14B, ADAM11, ADAMTS7, ADRB1, AK9, ANGPT1, ANGPTL4, ANKRD9, APOD, AR, B3GALNT1, B3GALT2, B3GAT2, B4GALNT3, BHLHE40, BMP7, C1R, C7, CA1, CACNB2, CCBE1, CCL2, CDCA7L, CEP85L,
CFD, CHDH, CHL1, CLCN3, CLGN, CNTD1, CNTNAP3, CNTNAP3B, CNTNAP3C, COL15A1, COL6A1, COL6A2, COMTD1, CORIN, CSRP2, CTSC, CYB5A, DAAM1, DCN, DHRS7C, DNAH11, E2F5, ECT2L, EDA, EEF2K,
EFEMP1, EML1, ENOX1, ENPEP, EPHB1, EPS8, ETNPPL, ETS1, ETV6, EYA1, FABP4, FBXL13, FER1L6, FGF12, FGF14, FLT3, FOS, FRAS1, G0S2, GALNTL6, GAREM1, GAS2, GJA1, GPD1, GPR34,
GRIP1, GRM8, GRXCR2, HAND2, HEY2, HGSNAT, HMGN3, HRH2, HTR4, IDH2, IL1RAPL1, IL1RAPL2, IRF2, ITGB6, ITPRID1, KAZN, KCNIP1, KIF26B, LHFPL6, LPCAT4, LRP1, LRRK1, LRRTM4, LRTM1, LSAMP,
MAP3K8, MARCHF11, MEF2C, MEIS1, MEP1B, MID1IP1, MMP15, MPPED2, MRPS6, MTA1, MYL6, MYO1E, NDC80, NECTIN3, NFXL1, NKX2-5, NR4A3, NRP1, NTRK3, NUDT4, PCOLCE, PDE1C, PDE4B, PDE7B, PHACTR3,
PITPNM2, PKIA, PKP4, PLA2G2A, PPARGC1B, PPP1R12B, PPP1R16A, PPP1R1C, PPP1R3C, PRELID2, PZP, RAPGEF4, RASSF3, RBFOX1, RNF122, RSU1, SACK1B, SAMD5, SBK1, SCUBE3, SEMA3A, SEMA3C, SEMA5A, SGCB, SH3KBP1,
SH3RF2, SIAH1, SLC12A7, SLC16A7, SLC29A1, SLC30A10, SLC36A2, SLCO5A1, SLIT3, SMYD1, SNAI3, SPAG16, SPHKAP, STAT3, STEAP3, STRIP2, STX16, STXBP6, SYT2, SYT9, TBX20, TESC, TLL2, TMEFF2, TMEM65,
TPGS2, TPM2, TRPC4, TSHR, UBAP2, VAT1L, VIPR2, WBP2NL, YWHAZ, ZNF213, ZNF385B, ZPBP

Gene set: PMC9528698-NIHMS1835045-supplement-Supp Table 12 1.Xlsx-Control TTN-Gene TTN
Study: PMC9528698
